Osteoporosis
Homo sapiens, Human Phenotype Ontology gene annotations

Osteoporosis is a systemic skeletal disease characterized by low bone density and microarchitectural deterioration of bone tissue with a consequent increase in bone fragility. According to the WHO criteria, osteoporosis is defined as a BMD that lies 2.5 standard deviations or more below the average value for young healthy adults (a T-score below -2.5 SD).

Identifier: HP:0000939
Parent terms: is a Reduced bone mineral density
Child terms with annotated genes: Generalized osteoporosis (20); Localized osteoporosis (23)

Genes with this phenotype in their diseases (311):
- PHKG2 (phosphorylase kinase catalytic subunit gamma 2): Glycogen storage disease due to liver phosphorylase kinase deficiency (ORPHA:264580, very rare)
- CYP19A1: Aromatase deficiency (ORPHA:91, very frequent)
- TMEM38B: osteogenesis imperfecta type 14 (OMIM:615066, 3/3)
- NF1: 17q11 microdeletion syndrome (ORPHA:97685, occasional)
- RUNX1: Aggressive systemic mastocytosis (ORPHA:98850, frequent)
- PHKA2: Glycogen storage disease due to liver phosphorylase kinase deficiency (ORPHA:264580, very rare)
- DHX37: 46,XY partial gonadal dysgenesis (ORPHA:251510, very frequent)
- MMP2: Multicentric osteolysis-nodulosis-arthropathy spectrum (ORPHA:371428, very frequent); multicentric osteolysis, nodulosis, and arthropathy (OMIM:259600)
- PWAR1: Prader-Willi syndrome (OMIM:176270, 2/12)
- KDM1A: Cushing syndrome due to bilateral macronodular adrenocortical disease (ORPHA:189427, frequent)
- TERC: dyskeratosis congenita, autosomal dominant 1 (OMIM:127550); Dyskeratosis congenita (ORPHA:1775, occasional)
- BMP1: osteogenesis imperfecta type 13 (OMIM:614856, 2/2)
- WWOX: 46,XY partial gonadal dysgenesis (ORPHA:251510, very frequent)
- TACR3: Normosmic congenital hypogonadotropic hypogonadism (ORPHA:432, frequent)
- RNU4ATAC: Microcephalic osteodysplastic primordial dwarfism types I and III (ORPHA:2636, very frequent)
- NOP10 (NOP10 ribonucleoprotein): dyskeratosis congenita, autosomal recessive 1 (OMIM:224230); Dyskeratosis congenita (ORPHA:1775, occasional)
- POF1B: premature ovarian failure 2B (OMIM:300604, 2/5)
- MEN1: Prolactinoma (ORPHA:2965, frequent)
- KCNN4: Cystic fibrosis (ORPHA:586, very rare)
- ERCC6: cerebrooculofacioskeletal syndrome 1 (OMIM:214150); Cockayne syndrome type 2 (OMIM:133540)
- FGF8: Normosmic congenital hypogonadotropic hypogonadism (ORPHA:432, frequent)
- WNT3A: Idiopathic juvenile osteoporosis (ORPHA:85193, very frequent)
- RPL11: Diamond-Blackfan anemia 7 (OMIM:612562)
- FGFR1: Normosmic congenital hypogonadotropic hypogonadism (ORPHA:432, frequent)
- CALCR: osteoporosis (OMIM:166710)
- RTEL1: Dyskeratosis congenita (ORPHA:1775, occasional)
- ZFPM2 (zinc finger protein, FOG family member 2): 46,XY partial gonadal dysgenesis (ORPHA:251510, very frequent)
- SPIB: Primary biliary cholangitis (ORPHA:186, occasional)
- MIF: Cystic fibrosis (ORPHA:586, very rare)
- CHD7: Normosmic congenital hypogonadotropic hypogonadism (ORPHA:432, frequent)
- TNFSF15: Primary biliary cholangitis (ORPHA:186, occasional)
- MTRR: Methylcobalamin deficiency type cblE (ORPHA:2169, occasional)
- BAZ1B: Williams syndrome (ORPHA:904, occasional)
- KCNJ8: Cantú syndrome (ORPHA:1517, frequent)
- PCCB: propionic acidemia (OMIM:606054)
- EIF2AK3 (eukaryotic translation initiation factor 2 alpha kinase 3): Wolcott-Rallison syndrome (OMIM:226980)
- MAGEL2: Prader-Willi syndrome due to maternal uniparental disomy of chromosome 15 (ORPHA:98754, occasional); Prader-Willi syndrome (OMIM:176270, 2/12); Prader-Willi syndrome due to paternal deletion of 15q11q13 type 2 (ORPHA:177904, occasional); 2 more
- GNRH1: Normosmic congenital hypogonadotropic hypogonadism (ORPHA:432, frequent)
- FAT4: Hennekam lymphangiectasia-lymphedema syndrome 2 (OMIM:616006, 2/9)
- TGFB1: Cystic fibrosis (ORPHA:586, very rare)
- MMEL1: Primary biliary cholangitis (ORPHA:186, occasional)
- TBL2: Williams syndrome (ORPHA:904, occasional)
- GCLC: Cystic fibrosis (ORPHA:586, very rare)
- EMX2: Normosmic congenital hypogonadotropic hypogonadism (ORPHA:432, frequent)
- CCN6: progressive pseudorheumatoid arthropathy of childhood (OMIM:208230)
- GNAS: Cushing syndrome due to bilateral macronodular adrenocortical disease (ORPHA:189427, frequent); pseudopseudohypoparathyroidism (OMIM:612463); pseudohypoparathyroidism type 1C (OMIM:612462); 2 more
- FGF17: hypogonadotropic hypogonadism 20 with or without anosmia (OMIM:615270, occasional); Normosmic congenital hypogonadotropic hypogonadism (ORPHA:432, frequent)
- LETM1: Wolf-Hirschhorn syndrome (ORPHA:280, occasional)
- PWRN1 (Prader-Willi region non-protein coding RNA 1): Prader-Willi syndrome (OMIM:176270, 2/12)
- ADAMTSL2: Dermatosparaxis Ehlers-Danlos syndrome (ORPHA:1901, very frequent)
- ITPR3: immunodeficiency 133 (OMIM:621254, 1/1)
- TP53: Cushing disease (ORPHA:96253, frequent)
- WRAP53: Dyskeratosis congenita (ORPHA:1775, occasional)
- MAP3K1: 46,XY partial gonadal dysgenesis (ORPHA:251510, very frequent)
- UROD: Hepatoerythropoietic porphyria (ORPHA:95159, occasional)
- PCCA: propionic acidemia (OMIM:606054)
- MALT1: combined immunodeficiency due to MALT1 deficiency (OMIM:615468, 1/1)
- BMP6: Symptomatic form of HFE-related hemochromatosis (ORPHA:465508, occasional)
- TNFRSF11B: Juvenile Paget disease (ORPHA:2801, very frequent); juvenile Paget disease (OMIM:239000)
- PRG4: Camptodactyly-arthropathy-coxa-vara-pericarditis syndrome (ORPHA:2848, frequent)
- IFT122: Cranioectodermal dysplasia (ORPHA:1515, very frequent); cranioectodermal dysplasia 1 (OMIM:218330)
- SLC37A4: glycogen storage disease Ib (OMIM:232220); congenital disorder of glycosylation, type IIw (OMIM:619525, 1/1); Glycogen storage disease due to glucose-6-phosphatase deficiency type Ib (ORPHA:79259, frequent)
- TINF2: dyskeratosis congenita, autosomal dominant 3 (OMIM:613990); dyskeratosis congenita, autosomal dominant 1 (OMIM:127550); Dyskeratosis congenita (ORPHA:1775, occasional)
- USP48: Cushing disease (ORPHA:96253, frequent)
- FKBP10: Bruck syndrome (ORPHA:2771, very frequent); Bruck syndrome 1 (OMIM:259450, 2/2)
- DNAJC30: Williams syndrome (ORPHA:904, occasional)
- ADCY10: Idiopathic hypercalciuria (ORPHA:2197, occasional)
- CYP11A1: Inherited isolated adrenal insufficiency due to partial CYP11A1 deficiency (ORPHA:289548, very frequent); 46,XY difference of sex development-adrenal insufficiency due to CYP11A1 deficiency (ORPHA:168558, very frequent)
- VPS37D: Williams syndrome (ORPHA:904, occasional)
- CYP27A1: cerebrotendinous xanthomatosis (OMIM:213700); Cerebrotendinous xanthomatosis (ORPHA:909, frequent)
- PDLIM4: osteoporosis (OMIM:166710)
- COL7A1: Autosomal recessive generalized dystrophic epidermolysis bullosa, severe form (ORPHA:79408, occasional)
- RIN2: RIN2 syndrome (OMIM:613075, 1/3)
- BUD23: Williams syndrome (ORPHA:904, occasional)
- GLB1: mucopolysaccharidosis type 4B (OMIM:253010)
- SERPINA1: Cystic fibrosis (ORPHA:586, very rare)
- CANT1: Desbuquois dysplasia 1 (OMIM:251450)
- NSMF: hypogonadotropic hypogonadism 9 with or without anosmia (OMIM:614838); Normosmic congenital hypogonadotropic hypogonadism (ORPHA:432, frequent)
- DKK1: Idiopathic juvenile osteoporosis (ORPHA:85193, very frequent)
- GTF2IRD2: Williams syndrome (ORPHA:904, occasional)
- PSTPIP1: hyperzincemia with functional zinc depletion (OMIM:601979)
- EIF4H: Williams syndrome (ORPHA:904, occasional)
- IRF5: Primary biliary cholangitis (ORPHA:186, occasional)
- NCF1: Williams syndrome (ORPHA:904, occasional)
- ATP7A: occipital horn syndrome (OMIM:304150); Menkes disease (ORPHA:565, occasional); Occipital horn syndrome (ORPHA:198, frequent); 1 more
- TBCK: hypotonia, infantile, with psychomotor retardation and characteristic facies 3 (OMIM:616900, 9/12); TBCK-related encephalopathy-severe hypotonia-craniofacial dysmorphism syndrome (ORPHA:488632, occasional)
- MMP14: Multicentric osteolysis-nodulosis-arthropathy spectrum (ORPHA:371428, very frequent)
- SGMS2: calvarial doughnut lesions-bone fragility syndrome (OMIM:126550)
- BMP2: hemochromatosis type 1 (OMIM:235200)
- WDR11: Normosmic congenital hypogonadotropic hypogonadism (ORPHA:432, frequent)
- TERT: dyskeratosis congenita, autosomal dominant 2 (OMIM:613989, 3/6); dyskeratosis congenita, autosomal dominant 1 (OMIM:127550); Dyskeratosis congenita (ORPHA:1775, occasional)
- USB1: Dyskeratosis congenita (ORPHA:1775, occasional)
- SLC26A9: Cystic fibrosis (ORPHA:586, very rare)
- ESR1: Estrogen resistance syndrome (ORPHA:785, very frequent)
- SMS: intellectual developmental disorder, X-linked, syndromic, Snyder-Robinson type (OMIM:309583); X-linked intellectual disability, Snyder type (ORPHA:3063, frequent)
- ARHGEF15 (Rho guanine nucleotide exchange factor 15): brain small vessel disease 5 with osteoporosis (OMIM:621331, 1/1)
- FKBP6: Williams syndrome (ORPHA:904, occasional)
- NR3C1: Cushing disease (ORPHA:96253, frequent)
- GORAB: geroderma osteodysplasticum (OMIM:231070); Geroderma osteodysplastica (ORPHA:2078, very frequent)
- POLG2: Autosomal dominant progressive external ophthalmoplegia (ORPHA:254892, very rare)
- GTF2I: Williams syndrome (ORPHA:904, occasional)
- CBS: Homocystinuria due to cystathionine beta-synthase deficiency (ORPHA:394, very frequent)
- STAT6: hyper-IgE syndrome 6, autosomal dominant, with recurrent infections (OMIM:620532, 3/16)
- LAMB3: Severe generalized junctional epidermolysis bullosa (ORPHA:79404, occasional)
- SEMA4D: Primary sclerosing cholangitis (ORPHA:171, occasional)
- POLG: mitochondrial DNA depletion syndrome 4a (OMIM:203700, 1/3); Autosomal dominant progressive external ophthalmoplegia (ORPHA:254892, very rare)
- NHLH2: Normosmic congenital hypogonadotropic hypogonadism (ORPHA:432, frequent)
- SNORD115-1: Prader-Willi syndrome (OMIM:176270, 2/12)
- PYCR1: PYCR1-related de Barsy syndrome (OMIM:614438, 1/1); Geroderma osteodysplastica (ORPHA:2078, very frequent)
- VPS53: pontocerebellar hypoplasia type 2E (OMIM:615851)
- MKRN3-AS1: Prader-Willi syndrome (OMIM:176270, 2/12)
- HFE: Cystic fibrosis (ORPHA:586, very rare); Symptomatic form of HFE-related hemochromatosis (ORPHA:465508, occasional); hemochromatosis type 1 (OMIM:235200)
- SLC9A6 (solute carrier family 9 member A6): Christianson syndrome (ORPHA:85278, occasional)
- PLOD2: Bruck syndrome (ORPHA:2771, very frequent)
- SP7: osteogenesis imperfecta type 12 (OMIM:613849, 1/1)
- PARN: Dyskeratosis congenita (ORPHA:1775, occasional)
- LMNA: familial partial lipodystrophy, Dunnigan type (OMIM:151660, 2/6); Atypical Werner syndrome (ORPHA:79474, very frequent)
- NGLY1: congenital disorder of deglycosylation 1 (OMIM:615273, 1/2)
- MMP1: Autosomal recessive generalized dystrophic epidermolysis bullosa, severe form (ORPHA:79408, occasional)
- WDR19: Cranioectodermal dysplasia (ORPHA:1515, very frequent)
- TCF12: hypogonadotropic hypogonadism 26 with or without anosmia (OMIM:619718, 2/13)
- WNK3: Prieto syndrome (OMIM:309610)
- TMEM67: RHYNS Syndrome (OMIM:602152, 1/1)
- LMX1B (LIM homeobox transcription factor 1 beta): Nail-patella syndrome (ORPHA:2614, occasional)
- TMEM270: Williams syndrome (ORPHA:904, occasional)
- HSPG2: Schwartz-Jampel syndrome type 1 (OMIM:255800); Schwartz-Jampel syndrome (ORPHA:800, frequent)
- TET2: Aggressive systemic mastocytosis (ORPHA:98850, frequent); Systemic mastocytosis with associated hematologic neoplasm (ORPHA:98849, occasional)
- TNPO3: Primary biliary cholangitis (ORPHA:186, occasional)
- CTBP1: Wolf-Hirschhorn syndrome (ORPHA:280, occasional)
- NHP2: dyskeratosis congenita, autosomal recessive 1 (OMIM:224230); Dyskeratosis congenita (ORPHA:1775, occasional)
- NPM1 (nucleophosmin 1): Dyskeratosis congenita (ORPHA:1775, occasional)
- CLIP2: Williams syndrome (ORPHA:904, occasional)
- ABCC9: Cantú syndrome (ORPHA:1517, frequent); hypertrichotic osteochondrodysplasia Cantu type (OMIM:239850)
- CEACAM6 (CEA cell adhesion molecule 6): Cystic fibrosis (ORPHA:586, very rare)
- B3GAT3: Larsen-like syndrome, B3GAT3 type (OMIM:245600)
- PPIB (peptidylprolyl isomerase B): osteogenesis imperfecta type 9 (OMIM:259440, 1/3)
- HMOX1: Cystic fibrosis (ORPHA:586, very rare)
- SNHG14: Prader-Willi syndrome (OMIM:176270, 2/12)
- SNORD116-1: Prader-Willi syndrome (OMIM:176270, 2/12)
- DPAGT1: DPAGT1-CDG (ORPHA:86309, occasional)
- IL12RB1: Primary biliary cholangitis (ORPHA:186, occasional)
- ATRX: X-linked alpha-thalassemia-intellectual disability syndrome (ORPHA:847, occasional); Cushing disease (ORPHA:96253, frequent)
- RNU4-2: neurodevelopmental disorder with hypotonia, brain anomalies, distinctive facies, and absent language (OMIM:620851, 1/3)
- PDGFRB: acroosteolysis-keloid-like lesions-premature aging syndrome (OMIM:601812, 1/4)
- PLOD1: Ehlers-Danlos syndrome, kyphoscoliotic type 1 (OMIM:225400); Kyphoscoliotic Ehlers-Danlos syndrome due to lysyl hydroxylase 1 deficiency (ORPHA:1900, very frequent)
- HPGD (15-hydroxyprostaglandin dehydrogenase): Pachydermoperiostosis (ORPHA:2796, occasional); hypertrophic osteoarthropathy, primary, autosomal recessive, 1 (OMIM:259100)
- ADAMTS2 (ADAM metallopeptidase with thrombospondin type 1 motif 2): Dermatosparaxis Ehlers-Danlos syndrome (ORPHA:1901, very frequent)
- PTBP1: STAD syndrome (OMIM:621495, 1/1)
- AIP: Prolactinoma (ORPHA:2965, frequent); ACTH-secreting pituitary adenoma (OMIM:219090)
- RFC2: Williams syndrome (ORPHA:904, occasional)
- SLCO2A1: Pachydermoperiostosis (ORPHA:2796, occasional)
- COL2A1 (collagen type II alpha 1 chain): Spondyloepiphyseal dysplasia congenita (ORPHA:94068, frequent)
- GPR35 (G protein-coupled receptor 35): Primary sclerosing cholangitis (ORPHA:171, occasional)
- PHKB: Glycogen storage disease due to liver and muscle phosphorylase kinase deficiency (ORPHA:79240, very rare)
- NHERF1: hypophosphatemic nephrolithiasis/osteoporosis 2 (OMIM:612287)
- EDNRA: Cystic fibrosis (ORPHA:586, very rare)
- CAVIN1 (caveolae associated protein 1): congenital generalized lipodystrophy type 4 (OMIM:613327)
- NDN: Prader-Willi syndrome due to maternal uniparental disomy of chromosome 15 (ORPHA:98754, occasional); Prader-Willi syndrome due to paternal deletion of 15q11q13 type 2 (ORPHA:177904, occasional); Prader-Willi syndrome due to paternal deletion of 15q11q13 type 1 (ORPHA:177901, occasional)
- VKORC1: Hereditary combined deficiency of vitamin K-dependent clotting factors (ORPHA:98434, occasional)
- PROKR2: Normosmic congenital hypogonadotropic hypogonadism (ORPHA:432, frequent)
- GALT: Classic galactosemia (ORPHA:79239, occasional)
- HLA-DQB1: celiac disease (OMIM:212750)
- CYP17A1: 46,XY difference of sex development due to isolated 17,20-lyase deficiency (ORPHA:90796, very frequent)
- HS6ST1: hypogonadotropic hypogonadism 15 with or without anosmia (OMIM:614880, 2/7); Normosmic congenital hypogonadotropic hypogonadism (ORPHA:432, frequent)
- KDELR2: osteogenesis imperfecta, type 21 (OMIM:619131, 3/3)
- CBL: Aggressive systemic mastocytosis (ORPHA:98850, frequent)
- TRMT10A: microcephaly, short stature, and impaired glucose metabolism 1 (OMIM:616033, 1/3)
- CFTR: Cystic fibrosis (ORPHA:586, very rare)
- COL1A1: osteoporosis (OMIM:166710)
- SCARB2: Gaucher disease type 1 (ORPHA:77259, very frequent)
- ALB: congenital analbuminemia (OMIM:616000, 2/2)
- HAMP: HJV or HAMP-related hemochromatosis (ORPHA:79230, occasional)
- KISS1R: Normosmic congenital hypogonadotropic hypogonadism (ORPHA:432, frequent)
- SRSF2 (serine and arginine rich splicing factor 2): Aggressive systemic mastocytosis (ORPHA:98850, frequent); Systemic mastocytosis with associated hematologic neoplasm (ORPHA:98849, occasional)
- SNRPN: Prader-Willi syndrome due to maternal uniparental disomy of chromosome 15 (ORPHA:98754, occasional); Prader-Willi syndrome due to paternal deletion of 15q11q13 type 2 (ORPHA:177904, occasional); Prader-Willi syndrome due to paternal deletion of 15q11q13 type 1 (ORPHA:177901, occasional)
- IFT52: Cranioectodermal dysplasia (ORPHA:1515, very frequent)
- SLC34A1: hypophosphatemic nephrolithiasis/osteoporosis 1 (OMIM:612286)
- GATA4: 46,XY partial gonadal dysgenesis (ORPHA:251510, very frequent)
- PRLR: Familial hyperprolactinemia (ORPHA:397685, occasional)
- RUNX2: Cleidocranial dysplasia (ORPHA:1452, frequent)
- KIT: Systemic mastocytosis with associated hematologic neoplasm (ORPHA:98849, occasional)
- SH3PXD2B: Frank-Ter Haar syndrome (OMIM:249420)
- RPL10: X-linked intellectual disability-cerebellar hypoplasia-spondylo-epiphyseal dysplasia syndrome (ORPHA:459070, occasional); intellectual developmental disorder, X-linked, syndromic 35 (OMIM:300998, 1/2)
- TMEM165: TMEM165-congenital disorder of glycosylation (OMIM:614727, 3/3)
- TYMS: Dyskeratosis congenita (ORPHA:1775, occasional)
- MKRN3: Prader-Willi syndrome (OMIM:176270, 2/12)
- UNC13A: neurodevelopmental disorder with hypotonia, epilepsy, and absent speech (OMIM:621455, 1/1)
- NR0B1: 46,XY partial gonadal dysgenesis (ORPHA:251510, very frequent)
- G6PC1: glycogen storage disease due to glucose-6-phosphatase deficiency type IA (OMIM:232200)
- RNU7-1 (RNA, U7 small nuclear 1): Aicardi-Goutieres syndrome 9 (OMIM:619487, 2/16)
- OCA2: Prader-Willi syndrome due to maternal uniparental disomy of chromosome 15 (ORPHA:98754, occasional); Prader-Willi syndrome due to paternal deletion of 15q11q13 type 2 (ORPHA:177904, occasional); Prader-Willi syndrome due to paternal deletion of 15q11q13 type 1 (ORPHA:177901, occasional)
- SLC7A7: Lysinuric protein intolerance (ORPHA:470, frequent); lysinuric protein intolerance (OMIM:222700, 5/6)
- CHST3: Larsen-like syndrome, B3GAT3 type (OMIM:245600)
- LRP5: osteoporosis-pseudoglioma syndrome (OMIM:259770, 4/5); Osteoporosis-pseudoglioma syndrome (ORPHA:2788, very frequent)
- TCF4 (transcription factor 4): Primary sclerosing cholangitis (ORPHA:171, occasional)
- USP8: Cushing disease (ORPHA:96253, frequent); ACTH-secreting pituitary adenoma (OMIM:219090)
- METTL27: Williams syndrome (ORPHA:904, occasional)
- FLRT3: hypogonadotropic hypogonadism 21 with or without anosmia (OMIM:615271)
- STX1A: Williams syndrome (ORPHA:904, occasional); Cystic fibrosis (ORPHA:586, very rare)
- IL17RD: hypogonadotropic hypogonadism 18 with or without anosmia (OMIM:615267, occasional)
- IFIH1: Singleton-Merten syndrome 1 (OMIM:182250)
- ASXL1: Aggressive systemic mastocytosis (ORPHA:98850, frequent); Systemic mastocytosis with associated hematologic neoplasm (ORPHA:98849, occasional)
- SCN4A: congenital myopathy 22A, classic (OMIM:620351, 1/1)
- ATP6V0A1: neurodevelopmental disorder with epilepsy and brain atrophy (OMIM:619971, 1/2)
- HBB: Sickle cell anemia (ORPHA:232, frequent); Beta-thalassemia major (ORPHA:231214, frequent); Beta-thalassemia intermedia (ORPHA:231222, very frequent); 1 more
- ASXL2: Shashi-Pena syndrome (OMIM:617190, 1/6)
- BORCS8: neurodegeneration, infantile-onset, with optic atrophy and brain abnormalities (OMIM:620987, 2/4)
- ASAH1: Farber disease (ORPHA:333, occasional)
- NFIX: 19p13.3 microduplication syndrome (ORPHA:447980, occasional)
- GALNS: mucopolysaccharidosis type 4A (OMIM:253000)
- GSTM3: Cystic fibrosis (ORPHA:586, very rare)
- TWNK (twinkle mtDNA helicase): Autosomal dominant progressive external ophthalmoplegia (ORPHA:254892, very rare)
- KISS1: Normosmic congenital hypogonadotropic hypogonadism (ORPHA:432, frequent)
- GBA1: Gaucher disease type 1 (ORPHA:77259, very frequent)
- XYLT2: Spondylo-ocular syndrome (ORPHA:85194, very frequent)
- ANTXR2 (ANTXR cell adhesion molecule 2): Infantile systemic hyalinosis (ORPHA:2176, very frequent); hyaline fibromatosis syndrome (OMIM:228600, 4/4)
- FSHR: ovarian dysgenesis 1 (OMIM:233300)
- NOTCH2: acroosteolysis dominant type (OMIM:102500, 7/9); Hajdu-Cheney syndrome (ORPHA:955, very frequent)
- ELN: Williams syndrome (ORPHA:904, occasional); Williams-Beuren syndrome (OMIM:194050, frequent)
- SMPD1: Niemann-Pick disease type A (OMIM:257200); Chronic visceral acid sphingomyelinase deficiency (ORPHA:77293, frequent)
- DUSP6: hypogonadotropic hypogonadism 19 with or without anosmia (OMIM:615269, occasional); Normosmic congenital hypogonadotropic hypogonadism (ORPHA:432, frequent)
- SLC11A1: Cystic fibrosis (ORPHA:586, very rare)
- MED12: cholestasis-pigmentary retinopathy-cleft palate syndrome (OMIM:301068, 1/4)
- MST1: Primary sclerosing cholangitis (ORPHA:171, occasional)
- GNRHR: Normosmic congenital hypogonadotropic hypogonadism (ORPHA:432, frequent)
- SLC9A3: Cystic fibrosis (ORPHA:586, very rare)
- CTDP1: Congenital cataracts-facial dysmorphism-neuropathy syndrome (ORPHA:48431, frequent)
- TNFRSF11A: Juvenile Paget disease (ORPHA:2801, very frequent)
- GATA1: Congenital erythropoietic porphyria (ORPHA:79277, occasional)
- LARS2: Perrault syndrome 4 (OMIM:615300, 1/17)
- DCTN4: Cystic fibrosis (ORPHA:586, very rare)
- PRDM5: Brittle cornea syndrome (ORPHA:90354, occasional)
- LIFR: Stüve-Wiedemann syndrome (ORPHA:3206, frequent); Stüve-Wiedemann syndrome 1 (OMIM:601559, 6/6)
- GK: inborn glycerol kinase deficiency (OMIM:307030)
- POLD1: mandibular hypoplasia-deafness-progeroid syndrome (OMIM:615381, 3/4)
- HSD3B7: Congenital bile acid synthesis defect type 1 (ORPHA:79301, occasional)
- VAMP7: 46,XY partial gonadal dysgenesis (ORPHA:251510, very frequent)
- CYB5A: 46,XY difference of sex development due to isolated 17,20-lyase deficiency (ORPHA:90796, very frequent)
- SRY: 46,XY partial gonadal dysgenesis (ORPHA:251510, very frequent)
- CPLX1: Wolf-Hirschhorn syndrome (ORPHA:280, occasional)
- SPARC: osteogenesis imperfecta type 17 (OMIM:616507, 2/2)
- NPAP1: Prader-Willi syndrome (OMIM:176270, 2/12)
- WRN (WRN RecQ like helicase): Werner syndrome (OMIM:277700, 11/11); Werner syndrome (ORPHA:902, very frequent)
- SRC: thrombocytopenia 6 (OMIM:616937, occasional)
- HJV: HJV or HAMP-related hemochromatosis (ORPHA:79230, occasional)
- LRP6: coronary artery disease, autosomal dominant 2 (OMIM:610947)
- PEX12: peroxisome biogenesis disorder type 3B (OMIM:266510)
- STAT3: Autosomal dominant hyper-IgE syndrome due to STAT3 deficiency (ORPHA:2314, frequent)
- RAB3GAP1: Warburg micro syndrome 1 (OMIM:600118)
- LAMC2: Severe generalized junctional epidermolysis bullosa (ORPHA:79404, occasional)
- WNT1 (Wnt family member 1): Idiopathic juvenile osteoporosis (ORPHA:85193, very frequent)
- ESR2: ovarian dysgenesis 8 (OMIM:618187, 1/1)
- GTF2IRD1: Williams syndrome (ORPHA:904, occasional)
- SIM1: SIM1-related Prader-Willi-like syndrome (ORPHA:398079, occasional)
- SC5D: lathosterolosis (OMIM:607330, 1/1)
- CEACAM3: Cystic fibrosis (ORPHA:586, very rare)
- POU2AF1 (POU class 2 homeobox associating factor 1): Primary biliary cholangitis (ORPHA:186, occasional)
- NELFA: Wolf-Hirschhorn syndrome (ORPHA:280, occasional)
- IL12A: Primary biliary cholangitis (ORPHA:186, occasional)
- RRM2B: Autosomal dominant progressive external ophthalmoplegia (ORPHA:254892, very rare)
- HERC2: Prader-Willi syndrome (OMIM:176270, 2/12)
- SMAD3: Aneurysm-osteoarthritis syndrome (ORPHA:284984, very rare)
- CLCA4: Cystic fibrosis (ORPHA:586, very rare)
- SLC25A4: Autosomal dominant progressive external ophthalmoplegia (ORPHA:254892, very rare)
- TAC3: Normosmic congenital hypogonadotropic hypogonadism (ORPHA:432, frequent)
- WDR35: Cranioectodermal dysplasia (ORPHA:1515, very frequent)
- SOX9: 46,XY partial gonadal dysgenesis (ORPHA:251510, very frequent)
- CTCF: CTCF-related neurodevelopmental disorder (OMIM:615502, 1/46)
- ZNF469: Brittle cornea syndrome (ORPHA:90354, occasional)
- ACD: Dyskeratosis congenita (ORPHA:1775, occasional)
- IGF1: Growth delay due to insulin-like growth factor type 1 deficiency (ORPHA:73272, frequent)
- IFT43: Cranioectodermal dysplasia (ORPHA:1515, very frequent)
- ATP7B: Wilson disease (ORPHA:905, frequent); Wilson disease (OMIM:277900)
- UROS (uroporphyrinogen III synthase): Congenital erythropoietic porphyria (ORPHA:79277, occasional)
- DKC1: dyskeratosis congenita, X-linked (OMIM:305000); Dyskeratosis congenita (ORPHA:1775, occasional)
- LIMK1: Williams syndrome (ORPHA:904, occasional)
- BANF1: Nestor-Guillermo progeria syndrome (OMIM:614008, 4/4)
- PIGG: Wolf-Hirschhorn syndrome (ORPHA:280, occasional)
- ANAPC1: Rothmund-Thomson syndrome type 1 (OMIM:618625, 1/10)
- TRIP11: Odontochondrodysplasia 1 (OMIM:184260)
- MLXIPL: Williams-Beuren syndrome (OMIM:194050, frequent)
- ZBTB20 (zinc finger and BTB domain containing 20): Primrose syndrome (OMIM:259050)
- RECQL4: Rothmund-Thomson syndrome type 2 (OMIM:268400)
- SLC25A19: Amish lethal microcephaly (ORPHA:99742, frequent)
- LAMA3: Severe generalized junctional epidermolysis bullosa (ORPHA:79404, occasional)
- PIGT: multiple congenital anomalies-hypotonia-seizures syndrome 3 (OMIM:615398)
- GPAA1: Neurodevelopmental delay-seizures-ophthalmic anomalies-osteopenia-cerebellar atrophy syndrome (ORPHA:529665, frequent)
- SPRY4: Normosmic congenital hypogonadotropic hypogonadism (ORPHA:432, frequent)
- NSD2: Wolf-Hirschhorn syndrome (ORPHA:280, occasional)
- TGFBR2 (transforming growth factor beta receptor 2): Loeys-Dietz syndrome 2 (OMIM:610168, 1/1)
- PDE11A: pigmented nodular adrenocortical disease, primary, 2 (OMIM:610475)
- MIR2861: (OMIM:613418, 2/2)
- NR5A1: 46,XY partial gonadal dysgenesis (ORPHA:251510, very frequent)
- NDUFAF1: mitochondrial complex I deficiency, nuclear type 11 (OMIM:618234)
- CDC73: Parathyroid carcinoma (ORPHA:143, frequent); Hyperparathyroidism-jaw tumor syndrome (ORPHA:99880, frequent)
- COL1A2 (collagen type I alpha 2 chain): osteoporosis (OMIM:166710)
- GGCX: Hereditary combined deficiency of vitamin K-dependent clotting factors (ORPHA:98434, occasional)
- SLC6A14 (solute carrier family 6 member 14): Cystic fibrosis (ORPHA:586, very rare)
- PRKACA: pigmented nodular adrenocortical disease, primary, 4 (OMIM:615830)
- ARMC5: ACTH-independent macronodular adrenal hyperplasia 2 (OMIM:615954); Cushing syndrome due to bilateral macronodular adrenocortical disease (ORPHA:189427, frequent)
- HSD17B4: Perrault syndrome 1 (OMIM:233400)
- CDH23: Prolactinoma (ORPHA:2965, frequent); Cushing disease (ORPHA:96253, frequent); TSH-secreting pituitary adenoma (ORPHA:91347, frequent)
- PRKAR1A: pigmented nodular adrenocortical disease, primary, 1 (OMIM:610489)
- HLA-DQA1: celiac disease (OMIM:212750)
- WT1: 46,XY partial gonadal dysgenesis (ORPHA:251510, very frequent)
- PMM2: PMM2-CDG (ORPHA:79318, frequent)
- CTC1: cerebroretinal microangiopathy with calcifications and cysts 1 (OMIM:612199); Dyskeratosis congenita (ORPHA:1775, occasional)
- B3GALT6: spondyloepimetaphyseal dysplasia with joint laxity, type 1, with or without fractures (OMIM:271640); B3GALT6-related spondylodysplastic Ehlers-Danlos syndrome (ORPHA:536467, frequent)
- PYGL: Glycogen storage disease due to liver glycogen phosphorylase deficiency (ORPHA:369, frequent)
- PROK2: Normosmic congenital hypogonadotropic hypogonadism (ORPHA:432, frequent); hypogonadotropic hypogonadism 4 with or without anosmia (OMIM:610628, 2/8)
- BRAF: Cushing disease (ORPHA:96253, frequent)

Genes in whose patients this phenotype was looked for and not seen (4):
- SMAD3 : aneurysm-osteoarthritis syndrome (OMIM:613795, 0/9)
- EMILIN1 (elastin microfibril interfacer 1): arterial tortuosity-bone fragility syndrome (OMIM:620908, 0/2)
- CBS : classic homocystinuria (OMIM:236200, 0/1)
- SPRTN (SprT-like N-terminal domain): progeroid features-hepatocellular carcinoma predisposition syndrome (OMIM:616200, 0/3)

Further genes annotated to more specific terms (26):
PSMC3IP BNC1 FIGLA SPIDR TRAPPC2 HTRA1 MSH4 LHX4 MRPS22 HESX1 PROP1 STAT1 SATB2 TENT5A ZSWIM7 GNPTAB GLI2 FOXA2 GCM2 POU1F1 POLR3H NUP107 TRPV4 BMP15 OTX2
SOX3
